Transcription factor: CTNNB1 (catenin beta 1)
Species: Homo sapiens
Database: TransmiR v3, literature

Activated microRNAs (15):
- hsa-mir-124-1: feedback loop; PMID 26071557
- hsa-mir-124-2: feedback loop; PMID 26071557
- hsa-mir-124-3: feedback loop; PMID 26071557
- hsa-mir-146a: PMID 24561623
- hsa-mir-150: feedback loop; PMID 27285761
- hsa-mir-182: HCT-8, ChIP; PMID 35358479, 23333633, 24335145, 25813403, 25755709
- hsa-mir-183: HCT-8, ChIP; feedback loop; PMID 35358479, 24335145, 25813403
- hsa-mir-30e: PMID 20372961
- hsa-mir-34a: feedback loop; PMID 25792709
- hsa-mir-371: PMID 22020335
- hsa-mir-372: PMID 22020335
- hsa-mir-373: PMID 22020335
- hsa-mir-432: T24, ChIP, Luciferase reporter assay; PMID 31318608
- hsa-mir-770: PMID 26602384
- hsa-mir-96: HCT-8, ChIP; PMID 35358479, 24335145, 25813403

Repressed microRNAs (3):
- hsa-mir-203: PMID 26307673
- hsa-mir-145: HCT-116;HEK-293T;SW620, ChIP; PMID 28921929
- hsa-mir-199a: PMID 26307673
